Organism: Rattus norvegicus
Source: Gene Ontology annotations
Aspect: biological process
Evidence codes: IBA biological aspect of ancestor; IDA direct assay; IEA electronic annotation; IMP mutant phenotype; ISO sequence orthology; ISS sequence or structural similarity

Genes annotated directly (13):
- Stat3 (signal transducer and activator of transcription 3): involved in, ISS; ISO
- Nmu (neuromedin U): involved in, IEA; ISO
- Ghsr (growth hormone secretagogue receptor): involved in, IMP PMID:12045256
- Cnr1 (cannabinoid receptor 1): involved in, IMP PMID:19575185
- Htr1a (5-hydroxytryptamine receptor 1A): involved in, IDA PMID:11900812
- Ankrd26 (ankyrin repeat domain 26): acts upstream of or within, ISO
- Agrp (agouti related neuropeptide): involved in, IEA; ISO
- Qrfp (pyroglutamylated RFamide peptide): involved in, ISS; IBA; IEA; ISO
- Ift88 (intraflagellar transport 88): acts upstream of or within, ISO
- Mc1r (melanocortin 1 receptor): involved in, IMP PMID:19340414
- Fam237a (family with sequence similarity 237 member A): involved in, IEA; ISO
- Mc4r (melanocortin 4 receptor): involved in, IMP PMID:21527895; IBA
- Tacr3 (tachykinin receptor 3): involved in, IDA PMID:2462199

Genes annotated directly: involved in, ISO (4):
- Fam237b (family with sequence similarity 237 member B)
- Eif2ak4 (eukaryotic translation initiation factor 2 alpha kinase 4)
- Pomc (proopiomelanocortin)
- Pmch (pro-melanin-concentrating hormone)

Genes annotated directly: involved in, ISS; IEA; ISO (4):
Gpr171, Lepr, Mc3r, Mchr1

Shown not to apply (1):
- Gnb3 (G protein subunit beta 3): involved in, ISO

Further genes annotated to more specific terms (31):
Crh Gnai1 Crhr1 Retn Mtor Npy Ucn Cfap20 Oprk1 Ins2 Sgip1 Fto Ghrl Ttc21b Cartpt Cck Trh Crhr2 Npsr1 Opn3 Slc24a4 Npy2r Esr2 Dgat1 Drd1
Napepld Rspo1 Pyy Insr Nr4a3 Ahr

GO term: regulation of feeding behavior
Any process that modulates the rate, frequency or extent of the behavior associated with the intake of food.
Identifier: GO:0060259
Synonyms: regulation of feeding behaviour
Parent terms: is a regulation of behavior
Regulates: regulates feeding behavior
Child terms with annotated genes: regulation of eating behavior (24); negative regulation of feeding behavior (21); positive regulation of feeding behavior (12)
